Organism: Homo sapiens
Source: Harmonizome dataset DisGeNET Gene-Disease Associations
Set type: disease
Association: gene-disease associations curated from genetic association studies
Measurement: genetic association by data aggregation from genome-wide association and other genetic association studies

Genes (100):
- ABCA1 (ATP binding cassette subfamily A member 1)
- CYBA (cytochrome b-245 alpha chain)
- HLA-DRB1 (major histocompatibility complex, class II, DR beta 1)
- SQSTM1 (sequestosome 1)
- MTHFR (methylenetetrahydrofolate reductase)
- CYP1B1 (cytochrome P450 family 1 subfamily B member 1)
- CHEK2 (checkpoint kinase 2)
- MVB12B (multivesicular body subunit 12B)
- AGBL2 (AGBL carboxypeptidase 2)
- OPA1 (OPA1 mitochondrial dynamin like GTPase)
- RPGRIP1 (RPGR interacting protein 1)
- IL6 (interleukin 6)
- MMP14 (matrix metallopeptidase 14)
- HK2 (hexokinase 2)
- SLC1A3 (solute carrier family 1 member 3)
- SELENBP1 (selenium binding protein 1)
- HSPA1A (heat shock protein family A (Hsp70) member 1A)
- OPTC (opticin)
- AKR1B1 (aldo-keto reductase family 1 member B)
- EDNRA (endothelin receptor type A)
- ASB10 (ankyrin repeat and SOCS box containing 10)
- NAA25 (N-alpha-acetyltransferase 25, NatB auxiliary subunit)
- FNDC3B (fibronectin type III domain containing 3B)
- MYOC (myocilin)
- NAP1L1 (nucleosome assembly protein 1 like 1)
- ABO (ABO, alpha 1-3-N-acetylgalactosaminyltransferase and alpha 1-3-galactosyltransferase)
- TRMO (tRNA methyltransferase O)
- DCLK1 (doublecortin like kinase 1)
- NAPSA (napsin A aspartic peptidase)
- MTOR (mechanistic target of rapamycin kinase)
- TANK (TRAF family member associated NFKB activator)
- SLC1A1 (solute carrier family 1 member 1)
- LAMC2 (laminin subunit gamma 2)
- DOCK3 (dedicator of cytokinesis 3)
- SHBG (sex hormone binding globulin)
- CXCL8 (C-X-C motif chemokine ligand 8)
- RASSF3 (Ras association domain family member 3)
- CDKN2B (cyclin dependent kinase inhibitor 2B)
- NOS3 (nitric oxide synthase 3)
- PTPRJ (protein tyrosine phosphatase receptor type J)
- IL1B (interleukin 1 beta)
- ACOT8 (acyl-CoA thioesterase 8)
- NCKAP1 (NCK associated protein 1)
- GAS7 (growth arrest specific 7)
- EPO (erythropoietin)
- TMEM263 (transmembrane protein 263)
- CSF2 (colony stimulating factor 2)
- PLXNA2 (plexin A2)
- APOE (apolipoprotein E)
- GNS (glucosamine (N-acetyl)-6-sulfatase)
- ICA1 (islet cell autoantigen 1)
- GALC (galactosylceramidase)
- ATOH7 (atonal bHLH transcription factor 7)
- PLXDC2 (plexin domain containing 2)
- GLCCI1 (glucocorticoid induced 1)
- HSPD1 (heat shock protein family D (Hsp60) member 1)
- HLA-DQB1 (major histocompatibility complex, class II, DQ beta 1)
- WDR36 (WD repeat domain 36)
- EDNRB (endothelin receptor type B)
- TLR2 (toll like receptor 2)
- PTEN (phosphatase and tensin homolog)
- SIX1 (SIX homeobox 1)
- CCHCR1 (coiled-coil alpha-helical rod protein 1)
- OPTN (optineurin)
- SOD2 (superoxide dismutase 2)
- LOXL1 (lysyl oxidase like 1)
- SIX6 (SIX homeobox 6)
- TMTC2 (transmembrane O-mannosyltransferase targeting cadherins 2)
- AZI2 (5-azacytidine induced 2)
- CCL2 (C-C motif chemokine ligand 2)
- EDN1 (endothelin 1)
- PARL (presenilin associated rhomboid like)
- TAB3 (TGF-beta activated kinase 1 (MAP3K7) binding protein 3)
- MFN2 (mitofusin 2)
- TP53 (tumor protein p53)
- OPN4 (opsin 4)
- CAV2 (caveolin 2)
- MMP9 (matrix metallopeptidase 9)
- ELOVL5 (ELOVL fatty acid elongase 5)
- NCK2 (NCK adaptor protein 2)
- HSPA14 (heat shock protein family A (Hsp70) member 14)
- TNF (tumor necrosis factor)
- ARHGEF12 (Rho guanine nucleotide exchange factor 12)
- VAV3 (vav guanine nucleotide exchange factor 3)
- SRBD1 (S1 RNA binding domain 1)
- FDXR (ferredoxin reductase)
- XPOT (exportin for tRNA)
- MFN1 (mitofusin 1)
- CAV1 (caveolin 1)
- SOD1 (superoxide dismutase 1)
- ESR2 (estrogen receptor 2)
- ZFPM2 (zinc finger protein, FOG family member 2)
- AGTR2 (angiotensin II receptor type 2)
- REN (renin)
- TBKBP1 (TBK1 binding protein 1)
- TBK1 (TANK binding kinase 1)
- AKT1 (AKT serine/threonine kinase 1)
- TLR4 (toll like receptor 4)
- ADRB1 (adrenoceptor beta 1)
- HSPA1B (heat shock protein family A (Hsp70) member 1B)

Gene list: Low Tension Glaucoma
Link: https://www.disgenet.org/browser/0/1/0/C0152136
